18160665-TableS5 (part 2 of 2)
Homo sapiens, Enrichr library GeneSigDB

Study: PMID:18160665
Set type: gene signatures transcribed from tables of published papers
Resource: https://pubmed.ncbi.nlm.nih.gov/22110038/

Genes, continued:
MAPKAPK2, MAPKAPK3, MAPRE1, MAPRE2, MARCHF1, MARCHF3, MARCHF6, MARCHF7, MARCHF9, MARCKS, MARCO, MARF1, MARK2, MARK3, MAST2, MAST4, MAT2A, MATN1, MATR3, MAU2, MAX, MAZ, MBD4, MBD6, MBIP,
MBNL1, MBNL2, MBTD1, MBTPS1, MCAM, MCC, MCF2, MCFD2, MCL1, MCM10, MCM2, MCM3AP, MCM4, MCM5, MCM7, MCRS1, MCTP2, MCUB, MDFIC, MDGA1, MDH1, MDM2, MDM4, MDN1, ME1,
ME2, MECP2, MED10, MED13, MED14, MED15, MED16, MED23, MED25, MED28, MEF2A, MEF2C, MEF2D, MELK, MEN1, MERTK, MEST, METTL14, METTL25, METTL25B, METTL5, MEX3C, MFHAS1, MFN2, MFNG,
MFSD11, MFSD8, MGAT1, MGAT4A, MGLL, MGST1, MGST2, MGST3, MIB1, MICA, MICAL1, MICB, MIDN, MIER1, MIF, MIOS, MIS12, MIS18BP1, MKI67, MKLN1, MKRN2, MLANA, MLF2, MLH1, MLLT11,
MLLT3, MMD, MME, MMP1, MMP10, MMP11, MMP12, MMP13, MMP14, MMP15, MMP17, MMP2, MMP7, MMP9, MMUT, MNAT1, MNDA, MOB1B, MOB3A, MOB3B, MOGS, MOK, MON2, MORC2-AS1, MORC3,
MOSPD2, MPDZ, MPEG1, MPG, MPHOSPH8, MPHOSPH9, MPI, MPL, MPO, MPV17, MRC1, MRE11, MREG, MRM1, MRPL11, MRPL19, MRPL3, MRPL43, MRPS10, MRPS15, MRPS22, MRPS27, MRPS31, MRS2, MS4A1,
MS4A7, MSC, MSH2, MSH6, MSI2, MSL3, MSN, MSRB2, MSS51, MST1, MSX1, MSX2, MT1H, MT2A, MTA1, MTA2, MTCH2, MTCP1, MTF1, MTF2, MTFR2, MTHFD1, MTHFD2, MTHFR, MTHFSD,
MTMR10, MTMR14, MTMR9, MTREX, MTRF1, MUC15, MUL1, MUS81, MUTYH, MX1, MX2, MXD1, MXD3, MXD4, MXRA7, MYB, MYBL1, MYBL2, MYC, MYCBP2, MYCL, MYCN, MYD88, MYL12A, MYL2,
MYL3, MYL6, MYLIP, MYO1B, MYO1C, MYO1E, MYO1G, MYO9A, MYO9B, MZF1, MZT1, N4BP2L1, N4BP2L2, NAA15, NAA40, NAA50, NAALADL1, NAB2, NABP1, NAGK, NAMPT, NANOG, NAP1L4, NAPB, NAPRT,
NARF, NARS1, NASP, NAT1, NBAS, NBEAL2, NBN, NBPF3, NCAM1, NCAPG2, NCAPH, NCBP1, NCF2, NCK1, NCK2, NCLN, NCOA1, NCOA2, NCOA3, NCOA4, NCOA5, NCOA7, NCOR1, NCOR2, NDE1,
NDRG1, NDUFA8, NDUFB7, NDUFC2, NDUFV2, NECAB3, NECAP2, NEDD1, NEDD4, NEDD8, NEIL3, NEK1, NEK2, NEK3, NEK6, NELFE, NEMP1, NEO1, NET1, NFAT5, NFATC1, NFATC2, NFATC3, NFATC4, NFIL3,
NFKB1, NFKB2, NFKBIA, NFKBID, NFKBIE, NFKBIL1, NFYA, NFYC, NGFR, NGRN, NHERF2, NHP2, NIBAN3, NIF3L1, NIN, NINJ2, NIPA2, NIPAL2, NKG7, NKTR, NLK, NLRC3, NLRC5, NMD3, NME1,
NME3, NMT1, NMT2, NOA1, NOC3L, NOL6, NOL8, NOLC1, NOMO1, NOP14, NOP2, NOP56, NOS3, NOTCH1, NOTCH2, NPAT, NPDC1, NPLOC4, NPM1, NPM3, NPRL3, NPTN, NPY1R, NQO2, NR0B2,
NR1D1, NR1H2, NR1I3, NR3C1, NR4A1, NR4A2, NR4A3, NRAS, NRF1, NRG1, NRL, NRP1, NSD1, NSD2, NSD3, NSF, NSMAF, NSMCE2, NSUN3, NT5C2, NT5E, NTAQ1, NTHL1, NUCKS1, NUCLEOLIN,
NUDCD2, NUDCD3, NUDT9, NUF2, NUFIP2, NUGGC, NUMA1, NUMB, NUP153, NUP160, NUP188, NUP205, NUP210, NUP214, NUP50, NVL, OAS1, OAS2, OAS3, OAT, OCIAD2, OCLN, ODC1, ODR4, OGA,
OGDH, OGG1, OGN, OGT, OLFM1, OLFML1, OPA1, ORAI2, ORMDL1, OS9, OSBPL10, OSBPL11, OSBPL2, OSBPL3, OSBPL8, OSM, OSMR, OSTF1, OTUB1, OTUD4, OTULIN, OVCH1, OXSR1, P2RY10, P2RY8,
P4HA1, PA2G4, PABIR1, PABIR2, PABPC1, PABPN1, PACS1, PAFAH1B1, PAG1, PAICS, PAIP2, PAK1, PAK2, PAM, PAN3, PANK3, PAPOLG, PARG, PARL, PARP1, PARP10, PARP11, PARP14, PARP15, PARP16,
PARP8, PARPBP, PARVG, PASK, PATL1, PAWR, PAX3, PAX5, PAXBP1, PAXIP1, PBDC1, PBK, PBRM1, PBX2, PBX3, PBXIP1, PCBP2, PCCB, PCDHA6, PCDHGC3, PCED1B, PCGF3, PCGF5, PCMTD1, PCNA,
PCNX1, PCNX4, PCOLCE2, PCSK7, PDCD10, PDCD2, PDCD4, PDCD5, PDCD6, PDCD6IP, PDCL, PDE4B, PDE4DIP, PDE6A, PDE7A, PDGFA, PDGFB, PDGFD, PDGFRA, PDGFRB, PDGFRL, PDHB, PDIA3, PDIA4, PDIA5,
PDK1, PDK3, PDPK1, PDS5A, PDS5B, PDSS1, PDXP, PDYN, PDZRN3, PEA15, PEG10, PELI1, PELO, PELP1, PES1, PEX1, PEX12, PEX13, PEX6, PFN1, PFN2, PGAM1, PGAP2, PGD, PGF,
PGM5P1, PGPEP1, PGRMC1, PGRMC2, PHACTR1, PHB2, PHC2, PHC3, PHF11, PHF13, PHF20L1, PHF8, PHIP, PHKA2, PHKB, PHKG2, PHLDA1, PHTF1, PHTF2, PIAS1, PIAS2, PIAS3, PIEZO1, PIF1, PIGB,
PIGF, PIGL, PIGX, PIK3AP1, PIK3C3, PIK3CA, PIK3CB, PIK3CD, PIK3CG, PIK3R1, PIK3R2, PIK3R3, PIKFYVE, PIM1, PIP5K1A, PITPNM1, PITPNM2, PKD1, PKIA, PKMYT1, PKN1, PKN2, PLA2G10, PLA2G12A, PLA2G1B,
PLA2G2A, PLA2G4C, PLA2G5, PLA2G6, PLAU, PLAUR, PLCB3, PLCB4, PLCG2, PLCL1, PLCL2, PLCXD1, PLEK, PLEKHA5, PLEKHG1, PLEKHG2, PLG, PLK1, PLK2, PLK3, PLK4, PLOD1, PLOD2, PLPP3, PLSCR1,
PLXNB1, PM20D2, PMAIP1, PMEL, PML, PMS1, PMS2, PMS2P3, PMS2P5, PNISR, PNOC, PNP, PNPLA7, PNRC1, POFUT1, POGK, POGLUT1, POLA2, POLD2, POLE, POLE2, POLE3, POLG2, POLH, POLI,
POLQ, POLR1C, POLR1D, POLR2B, POLR2M, POLR3E, POM121, PON3, POR, POSTN, POU2AF1, POU2F1, POU2F2, POU4F1, PPAN, PPAT, PPCDC, PPEF1, PPEF2, PPHLN1, PPIA, PPIB, PPIH, PPIL4, PPM1A,
PPM1D, PPM1F, PPM1G, PPP1CA, PPP1CB, PPP1CC, PPP1R12A, PPP1R15A, PPP1R15B, PPP1R16B, PPP1R18, PPP1R1A, PPP1R2, PPP1R35, PPP1R8, PPP1R9B, PPP2CA, PPP2CB, PPP2R1A, PPP2R2A, PPP2R2B, PPP2R2C, PPP2R3A, PPP2R3B, PPP2R5A,
PPP2R5B, PPP2R5C, PPP2R5D, PPP2R5E, PPP3CA, PPP3CB, PPP3CC, PPP3R1, PPP4C, PPP4R3A, PPP4R3B, PPP6C, PPP6R1, PPP6R2, PPTC7, PRDM1, PRDM15, PRDM2, PRDX4, PRDX6, PRELID1, PRIM1, PRKAA2, PRKAB1, PRKACA,
PRKACB, PRKACG, PRKAG1, PRKAR1A, PRKAR1B, PRKAR2A, PRKAR2B, PRKCA, PRKCB, PRKCD, PRKCE, PRKCG, PRKCH, PRKCI, PRKCQ, PRKCSH, PRKCZ, PRKD3, PRKDC, PRKG1, PRKG2, PRKY, PRMT1, PRMT2, PRNP,
PRODH, PRP4K, PRPF31, PRPF38B, PRPF4, PRPF40A, PRPS1, PRPSAP2, PRR11, PRR14L, PRRC2A, PRRC2B, PRRC2C, PRSS1, PSD4, PSEN1, PSEN2, PSIP1, PSMA7, PSMB1, PSMB10, PSMB4, PSMB7, PSMB9, PSMD14,
PSMD3, PSMD6, PSME1, PSME3, PSME3IP1, PSME4, PSMF1, PSPC1, PTAR1, PTBP1, PTBP2, PTBP3, PTCH1, PTDSS1, PTEN, PTER, PTGER4, PTGES, PTGES3, PTGS1, PTGS2, PTK2, PTK2B, PTK7, PTMA,
PTN, PTP4A1, PTP4A2, PTP4A3, PTPA, PTPN1, PTPN11, PTPN12, PTPN13, PTPN14, PTPN18, PTPN2, PTPN3, PTPN4, PTPN6, PTPN7, PTPN9, PTPRA, PTPRB, PTPRC, PTPRD, PTPRE, PTPRF, PTPRG, PTPRJ,
PTPRK, PTPRM, PTPRN2, PTPRO, PTPRR, PTPRS, PTPRT, PTPRU, PTPRZ1, PTS, PUF60, PURB, PUS7L, PVALB, PVRIG, PVT1, PWP2, PWWP2A, PXK, PYGO2, QRSL1, QSER1, QSOX1, QSOX2, QTGAL,
R3HDM4, RAB10, RAB11A, RAB11FIP1, RAB11FIP2, RAB11FIP3, RAB11FIP4, RAB12, RAB18, RAB1B, RAB27A, RAB2A, RAB30, RAB31, RAB33B, RAB35, RAB39B, RAB3A, RAB3GAP2, RAB5A, RAB5B, RAB5C, RAB7A, RAB8B, RABAC1,
RABGEF1, RABIF, RAC1, RAC2, RACGAP1, RAD1, RAD17, RAD21, RAD23A, RAD23B, RAD50, RAD51, RAD51B, RAD51C, RAD52, RAD54L, RAD9A, RAF1, RAG1, RALA, RALB, RALGAPB, RALGDS, RALGPS2, RALY,
RAN, RANBP2, RANBP9, RAP1A, RAP1B, RAP1GAP2, RAP2A, RAPGEF5, RAPGEF6, RARA, RARB, RARG, RASA1, RASA2, RASAL3, RASGRP1, RASGRP2, RASSF5, RASSF6, RASSF7, RB1, RBAK, RBBP4, RBBP6, RBFA,
RBL1, RBL2, RBM15, RBM20, RBM23, RBM25, RBM27, RBM38, RBM41, RBM48, RBM4B, RBM5, RBM6, RBM8A, RBMS1, RBMX, RBPJ, RBPMS, RBX1, RC3H1, RCBTB2, RCC1, RCC1L, RCN2, RCOR3,
RCSD1, RDM1, RECQL, REEP5, REL, RELA, RELB, RERE, RERGL, RESF1, REST, RET, REXO1, REXO2, RFC1, RFC3, RFC4, RFTN1, RFX1, RFX3, RFX5, RFX7, RFXAP, RGCC, RGS1,
RGS10, RGS11, RGS13, RGS14, RGS16, RGS2, RGS4, RGS5, RGS7, RGS9, RHBDD1, RHBDL2, RHEB, RHOA, RHOB, RHOC, RHOF, RHOH, RHOT1, RHOU, RIBC2, RIC3, RICTOR, RIMOC1, RIN3,
RING1, RIOK2, RIPK1, RIPK3, RIPOR2, RIT1, RLF, RLN1, RMDN1, RMI1, RMND5B, RNASET2, RND1, RNF144A, RNF145, RNF166, RNF19A, RNF216, RNF220, RNF40, RNF43, RNF8, RNFT2, RNGTT, RNLS,
RNPC3, RNPEP, ROCK1, ROR1, RORC, ROS1, RP11-1280I22.1, RP11-889L3.3, RP11-94I2.2, RP4-697K14.7, RP5-1113E3.5, RPA1, RPA2, RPA3, RPAIN, RPAP2, RPE, RPF2, RPIA, RPL10, RPL11, RPL13, RPL21, RPL22, RPL22L1,
RPL27, RPL37, RPL37A, RPL5, RPL7L1, RPL8, RPL9, RPLP0, RPLP1, RPP25, RPP30, RPRD1A, RPRD2, RPS12, RPS15A, RPS16, RPS18, RPS2, RPS20, RPS21, RPS25, RPS27A, RPS29, RPS3A, RPS4X,
RPS5, RPS6, RPS6KA1, RPS6KA3, RPS6KA5, RPS6KB1, RPS9, RPSA, RPUSD4, RRAGD, RRAS2, RRBP1, RRM1, RRM2, RRM2B, RRP1B, RSF1, RSRP1, RTN4, RUBCN, RUBCNL, RUFY1, RUFY2, RUFY3, RUNX1,
RUNX3, RUVBL2, RWDD2B, RXRA, RXRB, RYBP, RYK, S100A1, S100A4, S100PBP, S1PR1, SAA1, SACK1A, SACK1G, SAFB, SAG, SAMD12, SAMD13, SAMD9, SAMD9L, SAMHD1, SAMSN1, SAMTOR, SAP130, SARAF,
SAT1, SATB1, SBNO1, SC5D, SCAF1, SCAF4, SCAMP1, SCAND2P, SCARA3, SCARB1, SCARB2, SCD, SCIMP, SCMH1, SCN3B, SCRN1, SCYL1, SCYL2, SDAD1, SDC1, SDC2, SDC3, SDC4, SDHB, SEC16A,
SEC22A, SEC22C, SEC23B, SEC23IP, SEC24B, SEC31A, SEC61A2, SEC62, SEL1L, SEL1L3, SELE, SELL, SELP, SELPLG, SEM1, SEMA4A, SENP1, SENP3, SENP5, SEPTIN1, SEPTIN11, SEPTIN2, SEPTIN6, SEPTIN7, SEPTIN9,
SERF1A, SERPINA9, SERPINB1, SERPIND1, SERPINE1, SERTAD2, SESN3, SET, SETBP1, SETD2, SETD6, SETD7, SETDB2, SETX, SF1, SF3B4, SFN, SFPQ, SFRP1, SFRP2, SFSWAP, SFT2D1, SFXN4, SGK1, SGO1,
SGO2, SGPP1, SH2B1, SH2B2, SH2D1A, SH2D3C, SH3BGRL, SH3BP5, SH3KBP1, SH3YL1, SHC1, SHC4, SHLD1, SHMT1, SHMT2, SIAH1, SIAH2, SIDT2, SIK1, SIK2, SIK3, SIN3A, SINHCAF, SIPA1, SIPA1L1,
SIPA1L3, SIRPA, SIT1, SKA3, SKAP1, SKI, SKP1, SKP2, SLA, SLA2, SLAMF1, SLAMF6, SLC11A1, SLC12A7, SLC15A2, SLC16A10, SLC17A9, SLC1A1, SLC1A4, SLC20A1, SLC25A13, SLC25A3, SLC25A32, SLC25A33, SLC25A38,
SLC25A40, SLC25A45, SLC25A5, SLC25A51, SLC26A2, SLC2A3, SLC2A5, SLC30A10, SLC30A4, SLC30A5, SLC31A2, SLC33A1, SLC35A2, SLC35B3, SLC35E1, SLC38A1, SLC38A2, SLC38A9, SLC39A14, SLC3A2, SLC46A3, SLC5A6, SLC6A20, SLC6A6, SLC71A1,
SLC7A5, SLC7A6, SLC8B1, SLC9A5, SLC9A7, SLC9A8, SLC9A9, SLC9B1, SLC9B2, SLCO3A1, SLCO4A1, SLF2, SLFN11, SLK, SLPI, SLTM, SMAD1, SMAD2, SMAD3, SMAD5, SMAD7, SMAGP, SMAP2, SMARCA2, SMARCAL1,
SMARCB1, SMARCC2, SMC1A, SMC2, SMC4, SMC6, SMIM43, SMOX, SMPD4, SMU1, SMYD5, SNAP23, SNAP25, SNED1, SNIP1, SNORA17B, SNORA50A, SNRK, SNRNP200, SNRNP27, SNRNP35, SNRNP48, SNRNP70, SNRPA, SNRPN,
SNTB2, SNW1, SNX10, SNX13, SNX14, SNX17, SNX18, SNX2, SNX20, SNX29, SNX30, SNX5, SNX9, SOCS1, SOCS2, SOCS3, SOCS5, SOCS6, SOD1, SOD2, SOD3, SORL1, SOS1, SOS2, SOX4,
SP1, SP100, SP110, SP140, SP3, SPAG1, SPAG7, SPARC, SPARCL1, SPCS3, SPDL1, SPDYE1, SPDYE3, SPECC1, SPG11, SPG7, SPHAR, SPI1, SPIB, SPICE1, SPINDOC, SPOPL, SPP1, SPRED1, SPRED2,
SPRING1, SPRR2G, SPRYD7, SPTB, SPTLC2, SPTY2D1, SQLE, SQOR, SRBD1, SRCAP, SREBF2, SREK1IP1, SRF, SRP14, SRP72, SRP9, SRPK1, SRPK2, SRRM2, SRSF10, SRSF3, SRSF4, SRSF7, SS18L2, SSBP1,
SSH2, SSR1, SSR3, SSR4, SST, ST13, ST14, ST3GAL1, ST3GAL5, ST6GAL1, ST6GALNAC4, ST6GALNAC5, STAG1, STAG2, STAG3, STAM, STAP1, STARD4, STAT1, STAT2, STAT3, STAT4, STAT5A, STAT5B, STAT6,
STAU2, STEAP4, STIL, STIM1, STIM2, STK10, STK11, STK17A, STK17B, STK24, STK25, STK38, STK38L, STK39, STK4, STK40, STRBP, STRIP1, STX11, STX16, STX3, STX4, STX5, STX7, STX8,
STYX, SUB1, SULT1A1, SULT1A3, SULT1C2, SUMO1, SUN1, SUN2, SUPT16H, SUPT20H, SUPT3H, SUPT4H1, SURF1, SUSD3, SUSD6, SUV39H2, SV2B, SWAP70, SYK, SYNE2, SYNJ2, SYNRG, SYT17, SYTL2, SYVN1,
SZRD1, TAB1, TAB2, TAC4, TACC1, TACC3, TACO1, TADA2A, TAF1, TAF11, TAF15, TAF1D, TAF2, TAF4, TAF4B, TAF6, TAFAZZIN, TANK, TAP1, TAP2, TAPBP, TASL, TASOR, TASOR2, TAX1BP1,
TBC1D1, TBC1D10C, TBC1D14, TBC1D22A, TBC1D2B, TBC1D31, TBC1D4, TBC1D5, TBC1D9, TBCK, TBL1X, TBXT, TCEA1, TCERG1, TCF12, TCF25, TCF3, TCF4, TCF7, TCIRG1, TCL1A, TCL1B, TCL6, TCP11L2, TCTA,
TDG, TDRD3, TDRKH, TEAD4, TEC, TENT4A, TENT5A, TENT5C, TEPSIN, TERT, TESC, TESK1, TET2, TET3, TFAM, TFAP4, TFCP2, TFDP1, TFDP2, TFEB, TFPI, TFRC, TGDS, TGFA, TGFB1,
TGFB2, TGFB3, TGFBR2, TGFBR3, THADA, THAP1, THBS1, THOC1, THOC6, THOP1, THPO, THRAP3, THY1, TIA1, TIAL1, TIAM1, TICRR, TIE1, TIMCC, TIMM44, TIMMDC1, TIMP1, TIMP2, TIMP3, TIMP4,
TINF2, TIPE2, TIPRL, TK1, TK2, TLE4, TLE5, TLK1, TLL2, TLR1, TLR10, TLR4, TLR7, TLR9, TLX1, TM2D2, TM4SF19, TM7SF2, TM7SF3, TM9SF3, TMBIM4, TMBIM6, TMC6, TMC8, TMCC2,
TMED1, TMED10, TMED5, TMED8, TMEM106B, TMEM106C, TMEM109, TMEM11, TMEM123, TMEM131L, TMEM134, TMEM140, TMEM154, TMEM156, TMEM161B, TMEM165, TMEM167A, TMEM167B, TMEM168, TMEM184C, TMEM203, TMEM223, TMEM263, TMEM273, TMEM39B,
TMEM41B, TMEM50A, TMEM54, TMEM60, TMEM86B, TMEM98, TMOD1, TMSB4X, TMSB4Y, TMX3, TNC, TNF, TNFAIP1, TNFAIP2, TNFAIP3, TNFAIP6, TNFAIP8, TNFRSF10B, TNFRSF10C, TNFRSF10D, TNFRSF11B, TNFRSF14, TNFRSF17, TNFRSF1A, TNFRSF1B,
TNFRSF25, TNFRSF8, TNFSF10, TNFSF11, TNFSF13, TNFSF4, TNFSF8, TNFSF9, TNIP2, TNK1, TNK2, TNKS, TNKS2, TNNI3K, TNPO1, TNRC18, TNRC6B, TNS3, TNXB, TOMM20, TOMM34, TOMM40, TOP1, TOP2A, TOP2B,
TOP3A, TOP3B, TOPBP1, TOPORS, TOR1A, TOX, TOX4, TP53, TP53BP1, TP53BP2, TP53I11, TP53I13, TP53INP1, TP63, TPD52, TPGS2, TPI1, TPM1, TPP1, TPR, TPST2, TPT1, TRA2A, TRA2B, TRADD,
TRAF1, TRAF2, TRAF3, TRAF3IP3, TRAF5, TRAF6, TRAK1, TRAM1, TRAM2, TRAP1, TRAPPC11, TRAPPC12, TRAPPC6B, TRAT1, TREM1, TRERF1, TRIB2, TRIB3, TRIM22, TRIM23, TRIM26, TRIM27, TRIM34, TRIM37, TRIM4,
TRIM56, TRIO, TRIP10, TRIP12, TRIR, TRMT13, TRMU, TRPM1, TRPM7, TRRAP, TSC2, TSC22D1, TSC22D3, TSG101, TSHR, TSNARE1, TSPAN13, TSPAN17, TSPAN31, TSPAN32, TSPAN33, TSPAN4, TSPAN7, TSTD2, TTBK2,
TTC13, TTC17, TTC19, TTC21A, TTC24, TTC3, TTC33, TTC39B, TTC5, TTF2, TTI1, TTK, TTN, TTR, TUBA1A, TUBA4A, TUBB, TUBG1, TUFM, TUG1, TUSC1, TUT4, TUT7, TWF1, TWF2,
TXK, TXLNA, TXLNGY, TXN, TXNDC12, TXNDC17, TXNIP, TXNRD1, TXNRD2, TYR, TYRO3, TYROBP, TYRP1, U2AF1, U2AF2, UAP1, UBA1, UBA2, UBA5, UBA6, UBA7, UBAC2, UBE2A, UBE2B, UBE2D1,
UBE2D2, UBE2H, UBE2J1, UBE2L6, UBE2S, UBE2V1, UBE2Z, UBE3B, UBE3C, UBE4A, UBE4B, UBL5, UBQLN2, UBR2, UBR4, UBR5, UBR7, UBTD2, UCHL3, UCK2, UCKL1, UCP2, UEVLD, UGCG, UGGT2,
UGP2, UGT2B4, UGT2B7, UGT8, UHMK1, UHRF1, UIMC1, ULBP2, UMPS, UNC13D, UNC93B1, UNG, UNK, UPF2, UPF3A, UPP1, UQCRB, UQCRC1, UQCRC2, UROS, USF1, USF2, USP1, USP12, USP15,
USP22, USP25, USP33, USP34, USP48, USP54, USP6, USP6NL, USP7, USP8, USP9X, USPL1, UTP14C, UTY, UVRAG, VAC14, VAMP5, VASP, VAV1, VAV3, VBP1, VCAM1, VCL, VDR, VEGFA,
VEGFB, VEGFC, VHL, VIM, VNN2, VPREB3, VPS13B, VPS13C, VPS35, VPS37B, VPS39, VPS41, VPS53, VRK1, VRK2, VSIG10L, VTA1, VTN, VWA8, VWF, WARS1, WAS, WASF3, WASHC2C, WASHC3,
WASHC4, WDFY4, WDR1, WDR11, WDR26, WDR3, WDR33, WDR36, WDR43, WDR44, WDR5, WDR59, WDR72, WDR73, WDR75, WDR81, WDR90, WDR91, WDTC1, WEE1, WIPF1, WIPI1, WNK1, WNT16, WNT2,
WNT3, WRN, WRNIP1, WSB1, WSB2, WT1-AS, XBP1, XCL1, XDH, XIAP, XKR6, XPA, XPC, XPO1, XPO6, XPO7, XRCC1, XRCC4, XRCC5, XRCC6, XRN1, XTBD1, XYLT1, YARS2, YEATS2,
YES1, YIF1B, YLPM1, YME1L1, YOD1, YTHDC1, YTHDC2, YWHAB, YWHAE, YWHAH, YWHAQ, YWHAZ, YY1, YY1AP1, Z99127.2, ZAP70, ZBED2, ZBTB1, ZBTB14, ZBTB16, ZBTB20, ZBTB24, ZBTB33, ZBTB35, ZBTB38,
ZBTB40, ZBTB44, ZBTB48, ZC3H11A, ZC3H13, ZC3H7A, ZC3H8, ZC3HAV1, ZCCHC10, ZCCHC2, ZCCHC7, ZCCHC8, ZCCHC9, ZDHHC14, ZDHHC18, ZDHHC20, ZDHHC21, ZDHHC3, ZDHHC4, ZEB1, ZEB2, ZFAND3, ZFAND4, ZFAND5, ZFAND6,
ZFAT, ZFHX3, ZFP28, ZFP3, ZFP36, ZFP36L1, ZFP36L2, ZFP90, ZFYVE27, ZGRF1, ZHX2, ZMIZ1, ZMIZ2, ZMYM2, ZMYM4, ZMYM6, ZMYND8, ZNF106, ZNF107, ZNF117, ZNF14, ZNF141, ZNF143, ZNF146, ZNF148,
ZNF17, ZNF182, ZNF197, ZNF200, ZNF202, ZNF22, ZNF224, ZNF227, ZNF24, ZNF248, ZNF274, ZNF281, ZNF287, ZNF292, ZNF302, ZNF322, ZNF335, ZNF354C, ZNF37BP, ZNF384, ZNF394, ZNF440, ZNF441, ZNF451, ZNF518A,
ZNF519, ZNF528, ZNF542P, ZNF551, ZNF587, ZNF592, ZNF605, ZNF608, ZNF638, ZNF653, ZNF654, ZNF655, ZNF672, ZNF678, ZNF710, ZNF764, ZNF776, ZNF783, ZNF784, ZNF787, ZNF789, ZNF80, ZNF827, ZNF83, ZNRF2,
ZPR1, ZRANB2, ZRSR2, ZSCAN18, ZXDC, ZYG11B, ZZEF1
